# ZEB2 (zinc finger E-box binding homeobox 2)

Organism: Homo sapiens
Source: ChEA3 tissue library, other lower GI
Content: genes co-expressed with the factor in samples of this tissue

Co-expressed genes (300):
LRRN3, TET1, KCNT2, PDE5A, RBMS3, ANKRD50, HNRNPA1P29, CCDC88A, CDK6, CTD-2265D6.2, GPC6, ADGRL3, NRK, SEMA3D, ROBO2, RPL17P19, PCDH9, MTRNR2L11, MPDZ, HDAC1P1, FOXP2, N4BP2, PEG3, ADGRL2, FAT4,
ADGRB3, LIFR, CCND2, STOX2, MYO1B, RTTN, ZNF521, IL1RAPL1, SOX11, LRRTM3, CAMK4, SH3GL3, ANK2, RP11-648L3.1, RPL21P109, FAT3, GAB1, WDR74, CNTN6, CLASP2, RP11-311B14.1, PTPRD, APC, RARB, ZC3H11D,
CNTNAP2, HADHAP1, KNTC1, TMEM131L, OGN, RP11-491H9.3, RYR2, RP11-21G15.1, SLC5A7, RP11-673D15.8, PCDH18, KCNH7, PGAP1, ST6GALNAC3, RP11-5N19.3, RP11-536C10.3, PRSS35, PLXDC2, ZNF354B, LAMA4, TENM1, FBN2, ZNF518B, ATRNL1, NRXN1,
CAND1, RP6-60B16.1, MEST, ATF7IP, ASCL1, RPL23AP33, ARID2, RIF1, NDUFB4P2, PHLDB2, ZNF644, SGCD, BLTP1, PDE1A, RP11-777B9.1, MTND6P32, RBM17P2, MSH6, PKIA, CDH19, DST, PLAG1, RP11-713H12.2, KIAA0408, GUCY1A1,
BMPR1A, LRP6, CTNNA3, MEIS2, TMEFF2, FBN1, B3GALT2, RP11-381E24.4, SEPTIN14P12, MAB21L3, STAG1, SLITRK6, POU2F1, PHF3, LDHAL6DP, GNB4, ERCC6L2, ZIK1, KITLG, AC019070.1, ZZZ3, FSTL1, CEP170, RPL31P20, PBX3,
MGA, JMJD1C, CDK14, DCP2, RP11-17G11.1, MEOX2, CKAP5, RP11-160H12.3, H2BC3, MUSK, ZNF462, NBAS, UNC5C, FAT1, NUP205, TET2, AC092881.1, RNF169, ANOS1, ARHGAP28, TMOD2, SCN7A, NR3C1, SSBP2, ITGA8,
PRKG1, HINT2P1, POLA1, RO60, HMGA2, ZFHX4, DICER1, EEIG2, ZDBF2, KLHL4, INPP5F, ZBTB37, SORCS3, KIDINS220, SCAF8, TBL1XR1, KLF12, ALMS1, SLC8A1, TAS2R46, COL21A1, KLHL23, PDE1C, NFU1P2, SPRED1,
RBM12, TPR, ARHGAP19, PIEZO2, RLF, YY1P1, NUP155, NBEA, SGO1P1, CDON, HHIP, CBX5, TGFBR3, ZNF678, TMEM178B, H2AC21, ZNF484, DNAJA1P4, CNTNAP3B, RP11-479F13.1, ZNF594, GPRASP2, RP11-556O9.4, DHX9, USP24,
MAPK10, FAM47A, PYGO1, RP11-119H12.4, DYRK1A, ARHGAP5, EIF4B, BRCA2, TAS2R63P, BEND4, CTB-56J15.1, XRCC5, LRRC17, ELAVL4, ZBED6, DYNC2H1, RPS15AP3, DMXL2, FLRT2, RBM17P3, GFRA1, NEXMIF, CTD-2566J3.2, TMTC2, ZNF638,
PTPRZ1, ASH1L, NUDT19P4, CTNNB1, NXPH2, MIB1, TUSC3, DMXL1, NOVA1, DSE, CTD-2146O16.1, PTBP2, MYCBP2, RP11-753G20.2, GPR22, HERC1, PPIP5K2, MATR3, ZGRF1, SEMA3C, RP11-209D20.2, CHL1, DOP1A, ASPM, HECTD1,
ZNF91, PHACTR2P1, SETD2, ACVR2B, CNTN4, DMD, DENND4C, TAS2R31, GPR63, ZNF804A, IQCJ, AQR, SNRPGP12, ROBO1, ZNF451, ASXL3, ZNF460, PTGER3, EDIL3, EML4, PCM1, MAP2K4, RAD21, SLITRK2, SP3,
SEMA3A, TAS2R30, NUP133, TAS2R50, ICE1, RAPGEF2, ZNF148, FZD4, RP11-707M1.1, NCAM2, TAS2R64P, SCHIP1, RP11-292B8.2, ROR1, PHF14, MYO9A, WNK3, AC005307.3, H4C6, RALGAPA1, TRIM24, RP11-211A18.1, SMAD2, SETBP1, MBD5
